TIGIT (Homo sapiens): relations recorded in curated interaction databases

TIGIT interacts with ACVR1B (BioGRID) [PMID 33961781]; ACVR2A (BioGRID) [PMID 33961781]; ATP8B2 (BioGRID) [PMID 33961781]; CCND1 (BioGRID) [PMID 10645009]; CD226 (IntAct) [PMID 25465800]; CDC6 (BioGRID) [PMID 33961781]; CDK2 (BioGRID) [PMID 9840932, 11264176]; CSNK1G2 (BioGRID) [PMID 33961781]; D2HGDH (BioGRID) [PMID 33961781]; DDR1 (BioGRID) [PMID 33961781]; FAM171A2 (BioGRID) [PMID 33961781]; GET4 (BioGRID) [PMID 33961781]; ITCH (BioGRID) [PMID 33961781]; MAL (IntAct/BioGRID) [PMID 32296183]; NECTIN2 (IntAct/BioGRID) [PMID 21982860, 27978489, 28515320]; NECTIN3 (IntAct/BioGRID) [PMID 21982860]; NECTIN4 (IntAct/BioGRID) [PMID 21982860]; ODR4 (BioGRID) [PMID 33961781]; PLLP (IntAct/BioGRID) [PMID 32296183]; PTPRD (BioGRID) [PMID 33961781]; PTPRF (BioGRID) [PMID 33961781]; PVR (IntAct/BioGRID) [PMID 21982860, 27978489, 28515320]; RASL11A (BioGRID) [PMID 33961781]; RHOBTB3 (BioGRID) [PMID 33961781]; SLC20A1 (BioGRID) [PMID 33961781].
TIGIT interacts with UFSP2 (BioGRID) [PMID 33961781]; ZDHHC6 (BioGRID) [PMID 33961781]; ZRANB3 (BioGRID) [PMID 33961781].